# Negative Regulation of Lipid Biosynthetic Process (GO:0051055)

Organism: Homo sapiens
Source: Enrichr library GO Biological Process 2026
Set type: genes annotated to a Gene Ontology biological process
Resource: http://www.geneontology.org/

Genes (30):
- BMP5 (bone morphogenetic protein 5)
- SIK1 (salt inducible kinase 1)
- KLHL25 (kelch like family member 25)
- GPER1 (G protein-coupled estrogen receptor 1)
- ERLIN2 (ER lipid raft associated 2)
- KIF12 (kinesin family member 12)
- TRIB3 (tribbles pseudokinase 3)
- BRCA1 (BRCA1 DNA repair associated)
- WNT4 (Wnt family member 4)
- SIRT1 (sirtuin 1)
- ACADL (acyl-CoA dehydrogenase long chain)
- APOC3 (apolipoprotein C3)
- ASXL3 (ASXL transcriptional regulator 3)
- DCAF5 (DDB1 and CUL4 associated factor 5)
- UBR4 (ubiquitin protein ligase E3 component n-recognin 4)
- ACADVL (acyl-CoA dehydrogenase very long chain)
- TMX1 (thioredoxin related transmembrane protein 1)
- COP1 (COP1 E3 ubiquitin ligase)
- FBXW7 (F-box and WD repeat domain containing 7)
- ERLIN1 (ER lipid raft associated 1)
- APOE (apolipoprotein E)
- CEACAM1 (CEA cell adhesion molecule 1)
- BMP2 (bone morphogenetic protein 2)
- ABCA2 (ATP binding cassette subfamily A member 2)
- ANGPTL4 (angiopoietin like 4)
- AKR1C3 (aldo-keto reductase family 1 member C3)
- WDTC1 (WD and tetratricopeptide repeats 1)
- APOC1 (apolipoprotein C1)
- PRMT3 (protein arginine methyltransferase 3)
- NR0B1 (nuclear receptor subfamily 0 group B member 1)
